Organism: Caenorhabditis elegans
Source: WormEnrichr library Coexpression Predicted GO Biological Process 2018
Set type: genes predicted for the term from their co-expression with genes already linked to it

Genes (12):
- ast-1 (Transcription factor ast-1)
- che-2 (WD_REPEATS_REGION domain-containing protein)
- daf-19 (RFX-like transcription factor daf-19)
- dma-1 (LRRCT domain-containing protein)
- dyf-1 (Tetratricopeptide repeat protein 30 homolog)
- lim-4 (LIM/homeobox protein lim-4)
- mab-20 (Semaphorin-2A)
- mbk-2 (Dual specificity tyrosine-phosphorylation-regulated kinase mbk-2)
- mks-3 (Meckelin)
- tbx-2 (T-box protein 2)
- unc-3 (Transcription factor unc-3)
- unc-86 (Transcription factor unc-86)

Set: organelle assembly (GO:0070925)
